CSRNP3 (cysteine and serine rich nuclear protein 3)
Homo sapiens, ChEA3 tissue library, brain

Content: genes co-expressed with the factor in samples of this tissue

Co-expressed genes (300):
SLC8A1, MAP2, GUCY1A2, GRIN2B, TMOD2, ZNF483, LRRC7, MYO5A, GABRA4, HERC1, ANK2, AKAP11, DGKI, SPTBN1, ARHGAP20, SYT16, SCN2A, ARHGEF12, GRIA2, AKT3, MYCBP2, LRP1B, RAB3C, ATRNL1, LONRF2,
FRMPD4, GRM5, EPHA6, CHL1, SGIP1, CDKL5, NRXN1, BTBD8, FUT9, NBEA, CACNA1E, NEGR1, PAK3, NALCN, DLG2, RYR2, STXBP5, KCNH5, FAM169A, PLPPR4, ATP8A1, ERBB4, SLC4A10, ADGRB3, DMXL2,
CLASP2, CNTN1, KCTD16, LMBRD2, FRRS1L, LRRTM2, HIVEP2, BLTP1, DCLK1, KIF5C, ATP2B1, REPS2, RIMS1, PEG3, SHC3, FAT3, DOK6, ANK3, EML2, FRY, ST8SIA3, CACNA2D1, CALM1, EPS15, NRSN1,
SLC1A2, UBR3, PJA2, CACNB4, RGS7BP, ATP9A, STXBP5L, ADGRL3, KCNMA1, PRKACB, SYNE1, GABRA2, TRIM2, RIMBP3, RPL39P29, SAMD12, GRIN2A, LMO3, WDFY3, PLCB1, CADM2, LSAMP, PCDH9, PSD3, AJAP1,
BMPR2, PRKAR1A, PIK3R1, KCNA4, MEF2C, VPS13C, GABRB2, SLC7A14, CSMD3, TMEM132B, CREG2, SCN8A, SLC2A13, GDA, KIF1B, MRTFB, ZDBF2, TRPC5, DGKB, VPS13D, DST, KCNQ5, KALRN, PRKCB, SMARCA2,
GXYLT1P3, CAMSAP2, KCNS2, LRRK2, ARHGEF9, DOCK4, OPA1, SORL1, PPFIA2, PREPL, PCLO, PEX5L, DYNC1H1, GAD2, MYO9A, NTRK3, TNIK, LPGAT1, ARFGEF3, BRAF, NF1, SCN3A, AKAP6, RABGAP1L, ARPP19,
ATXN1, WDR47, RAPGEF2, SLC24A2, TRHDE, GABRG1, AKAP5, HS6ST3, KCNH1, EXOC6B, ZYG11B, RLIM, RALGAPA1, RUFY3, ZDHHC23, MAPK10, SV2B, CPEB3, HOMER1, MAP3K5, PDP1, MAN1A2, KIF3A, UHMK1, FBXW7,
SPARCL1, SERINC1, PTPN11, SPTAN1, B3GALT2, NR3C2, ACVR1C, UNC80, ZNF727, CTNNA2, SLC8A3, CNKSR2, PURA, ATP6V1A, DNAJB14, VSTM2A, OTOGL, RP11-667F9.1, C4orf50, ATP8A2, LYST, SCN1A, GABRB1, ERC2, ZNF831,
CLIP4, PDE4DIP, JAKMIP1, TULP4, GLS, CNTN5, PPP4R4, OXR1, TAOK1, ADAM22, PPM1A, MAPK9, DNM3, DOCK3, IPCEF1, PTPRT, PGM2L1, AK5, GPR179, LNPEP, APC, GPRASP1, ZNF25, CHIC1, C11orf87,
ARAP2, KCNA2, KRT222, PPP1R9A, RAB27B, FMN1, DNAJC6, KCNQ3, RAPGEF4, GRIA3, HCN1, TNR, NAPB, MACF1, SGTB, RGPD6, LRFN5, NDUFS1, HTR4, ERICH3, SECISBP2L, TMEM170B, NDST3, NCKAP1, TMSB4XP6,
NETO1, WDR17, CYLD, TTLL7, GRIK2, SACS, NECAB1, PNMA2, ITPR1, MTMR7, MDGA2, CLSTN2, CDK14, GLRA3, NFAT5, UNC13C, HECW2, DMXL1, HECTD1, ATP13A4, NTRK2, MCTP1, ANKRD36BP2, DOCK9, KCNAB1,
KCNN2, NAV3, PAFAH1B1, ARHGAP5, CPEB4, RAPGEF5, DOP1A, KCNC2, LNX1, SYT1, HLF, PPP3CA, KIAA1549L, ROCK2, RTN4, AP000769.1, SATB2, RIMS2, HIPK3, RORB, ZFYVE9, BIRC6, GUCY1B1, ARHGAP21, INPP4A
